# mitochondrial DNA depletion syndrome 18

Organism: Homo sapiens
Source: GenCC gene-disease validity submissions

Genes (1):
- SLC25A21 (solute carrier family 25 member 21): limited (autosomal recessive, Ambry Genetics); limited (unknown, Labcorp Genetics (formerly Invitae)) PMID:25759628 PMID:29517768; moderate (autosomal recessive, PanelApp Australia) PMID:29517768

Identifier: MONDO:0032932
